hsa-miR-34a-5p (part 3 of 6)
Homo sapiens, DIANA-TarBase v9

Targets supported by HITS-CLIP, continued:
FRMD5, TMED7-TICAM2, PCDHA2, RPAP3, FAM43B, RNF122, ENSG00000290149, NUDT4B, GNPAT, ENSG00000258461, CRLS1, UXS1, RPL17, WHRN, ALAD, MAPK3, AHSG, KCNS2, STK32A, GRM4, MAP10, MINAR1, YJEFN3, PCDHGA9, SMIM10L3,
EVC, ZNF500, VIPR2, GLIPR2, APOH, ITGA10, RAB28, SLAIN1, TPBGL, MYH6, DPH7, MMRN2, ZNF224, ENOX1, FADD, C11orf87, ZNF671, PGBD2, TMEM52, GRAMD2A, HAS1, ZNF804B, MAP2K5, COLEC12, PALMD,
AHI1, ANAPC11, OTOF, KIAA1210, ENDOG, ATP8B4, CCDC144A, TRIP4, LOC128071544, ENSG00000285953, ATF7IP2, RORC, ASCL1, SMIM39, PRRG3, TUT4, NBPF26, HTR1B, PRKRIP1, MAT1A, CCDC68, ENSG00000276087, FABP7, TMEM145, SNAPIN,
TC2N, NDUFS5, FLG, NR5A2, CFHR3, FAHD2A, ATP8B1, GPR150, LRRTM3, ENSG00000285645, RIMS1, SRA1, CAMKV, CMC4, GCG, MUC20, MARCHF1, ZNF382, DPH3, AKR1B1, PTX3, IQCC, INO80B, C1orf216, PTPN5,
SLC25A18, PABPC5, NEFL, ENSG00000272617, KLF8, TRDN, SRSF12, GNG8, PCDHB8, GPX7, ALG14, CNPY4, CMBL, ASF1A, TMEM221, TXK, GTF2H5, MCF2, RAB2A, PKNOX2, TSPAN19, GRIN3A, ARHGEF33, RRAD, ATG10,
SMIM10L2B, HTR1D, ALDH1L2, ENSG00000260007, ZNF555, AK5, ENTPD2, FBXW9, NEURL2, POF1B, KCNQ3, L3MBTL2, FGF12, WNT4, ABI3, CSTF3, IGFBP1, KRT1, RAB4B-EGLN2, MIA-RAB4B, BDKRB2, ENSG00000271949, VTCN1, SNAPC3, HES5,
IL1RAPL2, CYP2J2, MGST3, MTIF3, PCDHGB6, ENSG00000289720, SNCAIP, ITGAE, LOC128031832, KLHL3, A4GALT, RNF185, SLC7A4, EMC4, PCDH11Y, CACNG2, KIR3DL1, SLC2A13, PIF1, AMPH, A2M, ERMAP, ZNF691, ENSG00000280893, SLC35G5,
FRRS1, ENSG00000286015, TMEM67, ENSG00000266953, PHTF1, SMYD4, DMAC2L, OTOG, IRX1, XXYLT1, SLITRK1, ZNF283, ANGPTL2, SLC9A2, FMN2, ENTR1, GLT1D1, BLACAT1, CEP170, OLFM3, CFAP91, RNF5, FAM78B, KCNJ5, ENSG00000258790,
SLC25A10, MAGOHB, FGA, FAM135B, DZANK1, DSTN, ILDR2, RNF8, SEC14L6, NAE1, UPK3B, BMPER, TPPP3, GLP2R, CHAC2, BORCS7, EOMES, GPC6, RTP5, TIPE3, SAMHD1, ART3, DSC1, GABBR2, CCDC149,
INPP5A, RPS10, KY, RASGRP3, PPP4R4, DTNBP1, LGALS9, SLC18A3, ZSCAN18, F2RL2, NELFE, TRPT1, JTB, CEBPZ, QTRT1, CCDC138, ABHD11, KRTAP2-4, ENSG00000268173, BCAP29, SYCP2, ENSG00000288053, RMND5B, OSBPL6, RADIL,
DENND6B, DLX6, TESMIN, UTP14C, CLDN5, HLA-DQB1, CFAP69, ABHD3, AKR1C2, DPY19L2, CSPG5, ZNF829, WASHC3, CALN1, DBI, NOL4, CHRM5, SMAD1, REG3A, ZNF276, KLHL32, IKBKG, ZSCAN30, GCC2, MPPED1,
WDR70, MMP19, AHRR, SHF, PLPP6, P2RX1, UBALD1, DARS2, ZNF483, MTCL3, PDF, ZBTB26, HPS5, ENSG00000288637, PXDNL, HTRA1, LCP2, TMEM276-ZFTRAF1, CYP46A1, GZF1, ENSG00000288695, METTL18, BMPR1B, HAPLN2, PHETA1,
EPB41L3, THSD1, MSH5-SAPCD1, KPTN, MAN2C1, TEKT1, RPL17-C18orf32, METAP1D, ENSG00000250424, ENSG00000285991, CCDC152, MUC6, NSMCE3, PIGK, ENSG00000269307, NBPF8, MRPL48, CCDC34, LSM6, LRRC14, RNF103-CHMP3, ENSG00000273167, DTX3, ENSG00000259753, BORCS7-ASMT,
ADGRL4, LACC1, NUDT2, ENSG00000284732, ACOX2, ENSG00000255508, MAP3K15, ATG4A, AL161785.2, BIK, MIMS2, MRC1, CPA1, ENSG00000290230, GUCY1A1, H3C11, SENP8, ASPN, TTC9B, ACTL6B, ADGRA3, GRK5, STUM, TEFM, STBD1,
SIGLEC15, NALF1, LASP1NB, CYB5R1, PBX3, ENSG00000254706, TAF2, NETO1, CLIP3, GHR, ITGB1BP1, ESCO1, GDF10, ISLR, LYL1, P2RY6, ARNT2, MMP24, NPIPB11, PIK3AP1, ADAMTSL2, PILRB, ENSG00000284461, IFITM1, ENDOD1,
ENSG00000282034, INPP4B, ATP6V1G1, HPX, RTN4IP1, SLC35A3, TSTD1, ZNF510, ENSG00000256566, PRDM16, ENSG00000268614, GRIA4, ZNF234, OSTC, CHST1, BCL2L14, MMADHC, MAP3K20, ERFE, GIMAP1, GLI3, PLLP, USP6, CTNNAL1, CXCL14,
NUTM1, ART4, TMEM151A, ENSG00000268279, ABI3BP, C1QB, WNT2, TARDBP, DUSP12, ZNF558, DNAJB11, HACL2, ENSG00000279073, ENSG00000267228, PCDHB3, NPEPL1, GABRB2, CNNM1, GABRG1, CLMB, PNMA8C, PARP3, MPDZ, ARHGAP19-SLIT1, H2AC19,
IFT27, DENND3, HOXD13, LAMA1, ALG5, GET1, KHDRBS2, CRISP3, NKAIN1, TBC1D32, RBM41, LSM7, ENSG00000291302, RIMS4, DENND2C, CAB39L, SCCPDH, RPL26L1, FKBP2, PSPN, SSTR2, ACY1, ABHD8, APH1B, PECAM1,
BAALC, CNTFR, CFAP43, ENO3, CTSS, IFITM10, RNF227, ATP5F1E, ENSG00000269711, SPI1, KCNIP4, YPEL2, TNFRSF6B, GRM1, VILL, DUSP19, SAP30, NPAS3, ACTG2, HRH2, SLC30A5, NXPH1, MAP6D1, PDZD7, ITIH1,
DISC1, BRINP1, BORA, EIF4EBP3, NFASC, THNSL2, TARS3, MAGEE2, AP1S2, DIRAS3, ZNF423, DLK2, APLF, TSSK6, DNAH10, HAPLN4, STMN2, MIPEP, ILKAP, RAD51B, MED30, C8orf44-SGK3, HTR1A, GK, SPAST,
ZGPAT, ENSG00000288671, GLRA2, HPCA, GPRIN2, CPPED1, TWSG1, CSF2, C8orf82, S1PR5, EID2B, PNPLA3, XG, INTS8, IAPP, DES, HEMK1, HYLS1, NVL, ACTR5, STAT4, VWA5A, NUDT13, SLC17A9, TXN,
CCDC73, INTS13, BRSK2, HERC5, CNTN4, ZNF774, ZBTB49, SPOUT1, PCSK1, ZNF891, ALB, NKAIN2, INSM1, MRPL46, GPX2, ASCL2, ENSG00000267303, MTUS2, AMN, ETAA1, KCNK10, MILR1, PLD5, OCIAD1, UIMC1,
ZNF625, MT1G, UQCRFS1, TRAK2, IFT38, ENSG00000257921, TM2D2, CDK5, PABPC4L, ENSG00000281593, H3C8, RCAN2, PWWP3A, TGM6, IFIT1, CAPN7, GALNT17, OXNAD1, UBE2NL, PLA2G4C, ZNF583, THSD4, B3GALT6, ENSG00000285839, C17orf113,
LDLRAD4, GRIN2A, PTGDS, GJA9, SHBG, CCDC25, SLCO4C1, CPTP, ENSG00000285897, ENSG00000282278, ENSG00000167774, SLC36A4, TXNDC11, CACNA1D, ENSG00000288550, DNAJC17, CASP5, LRRC4, SCGB2A2, SQOR, GTPBP8, TMEM256, LDB3, CPT1C, C10orf71,
FAAP24, CORO7-PAM16, KIAA0825, PEX11B, VRK2, FAHD2B, ENSG00000256825, ATP6V1B1, DGKI, UNC13B, NMNAT1, TCEAL5, CCDC134, CREB3L4, PRMT8, RPH3A, CEND1, TEK, CDH7, ADRA1A, PPT2-EGFL8, MLIP, SPNS2, ALKBH6, ENSG00000287725,
GPR88, SLC18B1, ATXN10, SPRYD3, PGAP1, ENSG00000285791, CNTNAP3C, ENSG00000280148, IFNE, CEP250, GMEB2, SLC38A6, MICOS13, NDUFB1, MEMO1, REP15, ENSG00000256861, REEP2, CENPT, MIPOL1, SYNGR3, NUP210L, PARPBP, KIAA2012, SPOCK1,
AQP4, UBA5, FER1L6, NYNRIN, FLT4, ENSG00000255439, ZNF773, TRMT2B, ENSG00000273025, THAP3, CEBPD, SOHLH2, HEXD, ENSG00000288643, CYP4X1, TPP2, DIRAS1, MROH8, NDUFS4, ARPC3, FFAR1, NIPAL4, KCTD8, ACTRT3, GRM5,
MALRD1, B3GAT3, SYT11, IFNAR2-IL10RB, CHCHD4, BDH2, GPD1, CLEC9A, PCDHGC3, ENSG00000287856, SELENOS, SLC15A2, IL17A, POTEI, NPC2, ZNF30, TIGD1, DZIP3, PRPS2, NR2E1, CHRM3, TIMM17A, SPSB4, IFT56, IRX5,
AC079447.1, GPR21, DEAF1, UBXN8, ADAM22, LIX1L, PCDH19, SLC4A4, NADK2, HSD17B11, RAB6C, ENSG00000197991, ENSG00000286231, TMEM255A, PIK3R4, ATP6AP2, IL33, METTL8, FAM161A, TMEM200C, IFI27L2, ST8SIA3, FIG4, MTMR7, SMYD1,
NOS2, SPACA6, UBAC1, NXT1, OPRD1, BCKDHB, SERTM1, ENSG00000289685, CRHR2, APOL1, EFEMP1, UBR2, ENSG00000283563, STRBP, NXF1, ST8SIA4, ADCY5, ARHGEF37, RGS17, EOLA2, ME2, HOXC11, ZNF488, ENSG00000188223, ENSG00000284820,
CCL2, PREX2, DPP10, EPS8L1, ENSG00000259371, RSC1A1, RABL2A, TMCO4, WDR89, UCK1, CDH13, ITGB6, MLLT11, BTBD8, ENSG00000249319, NRL, LMBR1, DIPK2B, UBXN6, ZSWIM3, ALDH8A1, SYP, TRIM67, IFT22, AOPEP,
CTH, PCDHB15, BCL2L2-PABPN1, CDH4, NTAN1, INTS15, POLE2, SLC49A3, CDH11, ZC3H11C, C1QTNF5, EPHX2, LRRC4C, CNTROB, ENSG00000283321, HSPB7, HACL1, TPTEP2-CSNK1E, TMEM156, KCNAB1, EFHC1, ANKRD36B, NECAB1, RP2, ANO7,
ENSG00000272410, SORCS2, TMEM150A, ENSG00000288564, LRRC53, ANKRD24, SGCG, GPR135, EFL1, PDIA2, TAF7L, FAM241A, IDH3B, ANXA10, TMEM147, FAM149A, ENSG00000285218, CHGB, ZNF268, GUCY1B1, NDUFA5, BHLHA15, CISD1, DUSP26, KCNJ11,
GRPEL1, ZNF471, ASPSCR1, TSLIG3B, ENSG00000283189, LARP7, UCN, NCF2, ZNF354B, CMAS, SCG3, HSPA12B, POLE4, ADHFE1, ASIC2, STAT5B, LAT, OLIG2, ERMP1, FGF1, PTPRZ1, TRIL, MERTK, ENSG00000268533, NECTIN4,
ENSG00000111780, RGS6, HRH4, DCAF11, LPCAT2, APOLTP, CSNK2B, TNFRSF1B, GPR157, LYNX1-SLURP2, COA6, EIF1AY, TNFRSF11A, PRPF39, TCEAL1, PCDHB13, SLC9A9, LANCL3, SUSD4, XKR4, ACVRL1, NOS1AP, SLC27A3, LY75-CD302, EPHA8,
FAM221A, PDZRN3, ALDOB, DOK6, HFM1, MTM1, SYNE4, ZNF18, PCDHGA11, CELF4, ENSG00000273088, ITGAX, HSPB6, LGI1, HSD17B7, XKR7, MTERF2, GEMIN7, PJA1, RGS8, LYPD5, RING1, TIGD4, PCDHA11, ASB14,
HRC, TRPC4, SCN9A, KLLN, PRR16, TLR5, NEUROD6, TIMM8B, GIN1, ENSG00000258064, MTG1, LINC02210-CRHR1, ZNF300, NIPSNAP3B, ZCCHC18, SEMA6A, STX8, FRMPD1, AC090360.1, IFT52, HTATSF1, RANBP3L, CLPS, P2RY1, LYSMD1,
GGT7, ROBO2, SELENBP1, TTC1, IQCN, ENSG00000285733, SGIP1, BST1, ENSG00000258539, PLPP1, ZNF135, CHADL, GMDS, ICA1L, TRIM59-IFT80, CABYR, PIK3C2G, LYNX1, INSYN2B, SLC13A5, ABCA8, ADAMTS8, ZNF736, LRRC15, H4C15,
P2RX6, TMEFF2, RSRC1, ENSG00000262560, STK32B, CHRDL2, CATSPER3, ETNK2, SMIM38, DNAH2, PC, WASH6P, EMX1, SALL1, ENSG00000258728, TAS2R13, ARL6IP4, MYBPC3, SLC52A3, TMOD1, UBE2F-SCLY, BLID, ACAD8, TERF2IP, KCNMB4,
DCX, SOD1, ENSG00000259132, PCDHA1, PGM2, LOC128092252, BCLAF3, MAP9, APBA1, UBE2V1, LRRN3, FAM133B, LMBRD2, SPRYD7, BNIP3, PLA2G4F, LMOD2, DBF4, CHRM2, TAGLN3, MSRB1, BCAS1, DRC11, ATP10B, MAGIX,
ENSG00000260092, RUBCNL, MSRA, C12orf43, ITPR2, PCDHGB3, VAT1L, HTR2A, ACAD10, TSPAN33, DCBLD1, ENSG00000249240, CLASRP, GPHRA, ATCAY, DDB2, GPR85, TRHDE, ENSG00000258677, SYNJ2BP-COX16, PCDHA4, NOTCH4, STIM2, NWD2, ARHGAP15,
PROKR2, CEACAM6, GRIA2, ZNF461, FOXO3B, PTDSS2, GPM6A, SLC2A6, CHCHD1, FANK1, PPIP5K2, TADA2A, CETP, F13A1, TSR3, GLRX3, RAB3A, OXCT1, NHLRC1, ZFYVE27, EBF4, DTWD2, EPHA6, PIGBOS1, ARHGAP11B,
RHOT2, ENSG00000288258, TTLL7, LRRC32, SLC14A2, LTB4R2, KCNJ10, PDE1C, RTRAF, TRMT44, NOMO1, ENSG00000284776, GRID2, RENBP, TTLL3, MROH7-TTC4, HSF2, ZCCHC4, MT3, ENSG00000272916, ZNF784, ENSG00000266997, PCBP3, TUBA8, FAM227A,
TMEM271, CCDC174, ENSG00000285000, ARHGAP9, PTGES3L-AARSD1, C22orf31, VXN, ARSD, LRP1B, SEC11A, TTC4, RPRM, PHKB, RSKR, ACVR2A, GAS2, GRIK3, SLC8A1, EGFLAM, PRKD3, ENSG00000260729, SLC26A8, SHANK1, GRAMD2B, SELENOT,
APOLD1, ERP27, OR2M5, MSMO1, RAB5A, CACNA1I, SYT3, MYH11, KLHL41, GNA14, PTGR2, ENOSF1, SCRG1, CDHR1, ZNF667, SLC4A1AP, PCK1, CMTM3, CTNS, NOVA2, NAALAD2, CAPS2, PPP1R7, H2AC4, MEIS2,
SULT1C4, ZNF66, RNASE3, CEP85L, LARP1B, RBM34, MRNIP, PGBD1, ZNF611, TVP23C-CDRT4, GABRA3, ENSG00000267110, CABP4, WDPCP, HUNK, ACAT1, CMYA5, UBXN10, ZNF99, DLK1, SHH, PIRT, CCNH, ZSWIM9, KCNG3,
WASHC2A, ZNF71, PCDHB6, NOMO3, SCUBE2, WNT7B, CCDC13, SLITRK2, SUPV3L1, PRAM1, SORCS1, ENSG00000269547, RNF166, RASAL1, MCHR2, ENSG00000285982, TMEM154, RIN2, PRRC2B, TMC2, KCNH7, LONRF2, LRRC69, ERG, TIMM10,
LBHD1, SYTL2, GABRG2, DNAI4, ZNF154, SIGLEC9, ZNF256, DGKG, ZNF808, NT5C1A, CEP120, HGD, PDZD2, TCHP, ADAMTS9, LMOD1, PINX1, RAB20, ENSG00000255339, PRSS2, CABP1, DYSF, RUVBL1, APBB3, RNF223,
RPS16, CCDC51, GPR37L1, ZNF568, ZDHHC22, MMP2, RIDA, LXN, HCAR1, DET1, CEL, FUT9, HOXA10-HOXA9, EXTL1, SYN1, RHOQ, PCDHGA8, TNNI3, DEF6, SMCO1, ZNF84, NALCN, STC1, CCDC3, TRPC3,
MRPL21, COPS6, CACNA1C, DZIP1, ITGA9, GASK1B, HDHD2, CFAP61, USPL1, C11orf98, ENSG00000288681, ENSG00000290317, NBAS, VIL1, RAB9B, CXXC5, MRPL13, ENSG00000289758, SCN2A, TLK2, GJB5, ENSG00000285641, ZNG1A, VSTM2A, ENSG00000273154,
ERMARD, PCBD2, FCN2, SWSAP1, FOXN1, FITM1, TULP3, FAM228A, PHF24, ENSG00000289761, SLC6A1, PPP1R3C, CPNE4, ENSG00000288591, SLC25A21, ARSA, SDSL, ENSG00000241489, TMEM132B, ENSG00000260371, FMOD, GPR12, TCEA3, RPE, COL8A1,
SFRP5, ENSG00000289282, S100A4, SELENOH, SSBP2, NDP, SYNM, PACSIN1, HOXA11, MED17, LCMT1, ZNF839, SLC5A11, C1orf122, CLYBL, FAM162B, HOMEZ, CCDC136, FAM131B, LNPK, SELENOP, ST6GALNAC2, STMN4, MAN2B2, THBS3,
B3GNT6, PLIN4, NCMAP, ENSG00000258864, ARL2-SNX15, ENSG00000286239, ENSG00000267261, ENSG00000272921, KNOP1, ARHGEF38, FSIP1, THAP8, METTL22, C1GALT1C1L, ZNF557, MED18, GPR22, NDUFAF5, ARHGAP8, PRRX2, TMEM266, EIF2B4, SLCO1C1, CBR4, LIN7B,
LRRC75B, TMEM176B, SLX9, UXT, COX7B, WBP4, ACAD9, OR10D3, HOPX, ABCG1, PMP2, AKR1C1, UBA7, NR3C2, FOXE1, A1BG, ABCB1, NKAP, WHR1, SLC22A6, ZC4H2, SEC22B, SLC46A2, GLT8D1, DSCAM,
COL4A1, CDC42EP2, TBXAS1, STX2, GRID1, ENSG00000250264, FRMPD3, SECISBP2, HAO1, ENSG00000268643, TCERG1L, PRKG2, NPC1L1, PARG, ELAC2, CFAP126, SPCS1, CNOT10, ENSG00000261582, MAGEL2, RASL11B, ZNF512, DNAJC2, SNRPB2, MYZAP,
CA2, RGS9BP, PIGY, MUSTN1, CEP128, EFEMP2, RTL5, P2RY12, CENATAC, COL8A2, PRMT6, PACRG, GPC2, SHE, OPCML, H2BC13, MRPL24, ACSS3, POU6F2, CARMIL1, TXNDC17, CARNS1, CTRC, BEND5, GALNT4,
BOLA3, ARSK, TOX3, MSS51, TMEM8B, GIMAP7, CPNE6, LCA5, CFAP47, FRMD3, RHBDL1, DPT, YIPF1, SEMA6D, PPP2R3C, COL5A2, GPR160, RAB1A, FCHO2, LRRC61, FAT3, PLVAP, MYRIP, ENSG00000286905, PTRHD1,
GPX3, NTHL1, DOCK10, PGBD5, BNC1, PMPCB, COMMD3-BMI1, ACTN3, RGS9, NPIPA8, N4BP2L1, LDLRAP1, MRPL40, PCDHGA2, FHL5, CSNK1A1L, ZNF407, ANKDD1A, CUL4B, BCAT1, ENSG00000283201, GRIA1, THSD7B, TFB2M, TMEM179,
NDST3, UPF3B, PCDHGB1, TAS1R3, CLTCL1, PHYHD1, SLC4A10, ZNF493, PCCA, TDRD1, ZNF699, RNPC3, CCDC89, CD1E, DUS4L-BCAP29, ZFP14, WDR83, MINDY1, GALNT15, SYT13, THBS2, ANKRD49, TRMT1L, CPNE9, PASK,
ENSG00000288669, SNX14, KDR, CELA3B, TTC27, ECHDC2, PAX5, CRIP3, PCDHGC4, ENSG00000125695, CTNNA2, PROS1, IFT54, CYGB, OLFM2, HHATL, ENSG00000273217, PLCXD1, CASKIN1, ENSG00000273734, MTA1, PLEKHB1, ARHGEF25, EXOC6B, ADSS1,
GIMAP6, POT1, HSPA12A, GSTZ1, SYS1-DBNDD2, MYO1A, ITIH5, TERF2, LRRD1, FGD2, TGFBI, ZNF793, FBXL13, TBX3, MRPL35, ENSG00000267059, LMO7, NKX2-5, SS18L1, KLHL13, ENSG00000285816, PIANP, DRC9, RHPN2, NTM,
TBX20, TCP11L1, ZHX3, L2HGDH, FAXC, RPS29, ACOT13, CRABP1, SDCCAG8, CNTN2, C8orf34, HMGB1, CHSY3, KIF17, SYCP2L, CCNC, JPH2, RPRML, AMBP, CD93, SEPTIN4, C1orf162, AARSD1, TMEM106B, GALNT8,
ZNF438, GNG11, PLN, FUZ, VPS8, GPLD1, UNC50, SLC25A45, C1orf21, RAB7B, ACSL6, OR2L2, PPIAL4C, GALC, RALGAPA2, MFRP, KCNA1, SLTM, PFDN4, MME, VRK1, IQCK, KCNH5, LZTS1, APOBEC2,
MGP, LRP2, CELF6, RBP4, ZBTB9, CCNO, VAX2, ENSG00000285238, ENSG00000286001, TMEM74B, PTPRN, ENSG00000289503, EDNRA, PNMA8A, BEX5, TMEM176A, PYCR2, CH25H, LYZ, TECTA, RAD52, SLC38A11, TDRD3, IL5RA, AFP,
SLC6A16, MRPL55, D2HGDH, LRFN5, SPON1, PLPP7, SLC12A3, ENSG00000264187, DTX4, ENSG00000258529, CALD1, DGKE, GALR1, PEX16, BTN2A1, MTMR8, MCTS2, SENP3-EIF4A1, GP2, ENSG00000266202, C2orf76, TMEM50B, TP63, CALCRL, SOX10,
LRP2BP, GADD45G, PPA1, RPS6KA1, SLC38A3, BCHE, DDX50, DHRS4, IK, DPF3, ROBO4, KIF7, TRAF2, IBA57, LHFPL3, ENSG00000228144, PGS1, ALOX15B, HSD11B1, TECPR1, ENSG00000288894, RASGEF1B, SPMIP5, SPRR1B, KLHDC9,
RTN4RL1, ACP3, SNX7, GLUD1, ENSG00000267561, TDRD5, PCDHA3, ZNF181, ENSG00000288640, SSUH2, KIAA0408, ZNF668, DTD2, AFAP1L2, ARSL, NSMCE2, CES4A, CRTAC1, ENSG00000284773, C16orf89, RPS7, ENSG00000269179, TIGD3, GFER, TMEM151B,
MFAP4, SHLD3, CD300H, SCOC, PFDN5, TAMM41, AQP1, PDE1B, EXOSC1, TXNRD2, STX7, RASD2, SOX2, CPLANE1, ENSG00000260643, GPR139, P4HA2, COG6, ENSG00000261717, AK7, CBLN1, CHRNB2, MPC2, NUDT8, NEXN,
USP32, ITGA1, VSTM4, SYT9, MOBP, IL34, SMPD2, ZNF248, ENTREP1, ENSG00000290318, SMARCAL1, TIMM21, HABP4, TUBA3D, VAMP5, C3orf70, ALDH1A1, SLC6A14, SHISA7, ENSG00000285868, TTC9C, MAP3K8, BOLA1, GOLGA8S, ZNF536,
FBXW8, FGF7, SLC1A7, LHX1, TM4SF18, OGDHL, XPA, SDF2L1, CADM4, ENSG00000261147, ARMC9, MRPS16, AASS, TXNDC15, MYO7A, SLC41A3, CFAP44, NDUFA12, BHMT2, H4C9, CKS2, KIF21A, ENSG00000260914, MYL4, KLHDC1,
TGIF2LX, CHRNA5, EML5, MAMDC2, TIMP3, KYAT3, LRRC3B, RAMACL, ITIH3, ZNF415, RHOJ, AFF3, NEIL2, FBXO40, SCAPER, SPTSSA, INSYN1, SLC22A3, GSC, THOC7, PDZD4, TMEM235, PNMA6F, NAA16, DDX1,
CTXN3, CGREF1, CEBPA, LRRC36, SLIT3, ENSG00000258466, ACAP2, HOOK3, SFRP1, SEMA5A, SCN3A, PROX1, ALKBH3, ST6GAL2, GATD1, PARP8, KNTC1, CTSO, USP14, CALY, MRPL47, LMO2, ZNRD2, RELN, RNF112,
TDRD7, BORCS5, DCDC1, JAKMIP3, FAM110D, ENSG00000265690, SDCBP, PCDHGB2, KCNJ4, H4C14, ENSG00000289768, ENSG00000273259, RAB13, FCGR3A, ELAVL3, TCEA1, ARHGAP45, ITGB2, ACADS, VIPR1, RFT1, CCDC80, NUDT15, ATP8A2, NTN5,
ARHGEF35, GLRB, GET1-SH3BGR, NR1H3, CCDC158, UFSP1, ADCYAP1R1, ZNF350, BTC, GABARAPL2, TTC21B, DOHH, GUCY1A2, SCN1A, RAI2, AZI2, PDCL3, ENSG00000285130, TLCD3B, GSG1, ENSG00000268400, LINGO3, SLC17A7, LCMT2, DGKA,
KCNAB3, VCAM1, PLCL1, NMD3, LRRC17, LOXHD1, ST6GALNAC6-1, PCDHA6, CCDC180, FNDC5, IGLON5, LENG9, CHL1, OSTM1, DNAJC25, JMJD7, ENSG00000213204, TMC7, STK3, REEP1, SLC32A1, CA9, MID2, MAP3K7CL, PEX5L,
ACAN, NBPF3, ZNF251, LRRN4, FXYD6, IDH2, SPN, SULT2B1, PPIC, ENSG00000283782, FOCAD, ENSG00000283977, SMIM30, GABRA4, SEMA6C, SIDT1, SLC35F1, MRPS14, PMS2, ENSG00000203546, SLC17A6, GSTM4, TBC1D15, EPYC, FGL1,
TXNRD3, DIRAS2, UGDH, VSTM2L, ENSG00000264668, GPR4, TRPV3, C17orf75, GNA15, SLC40A1, YPEL4, CRHR1, MLKL, NKPD1, WASHC2C, CCDC183, ANGPT1, RSPO4, CYP4V2, KDM4D, MEF2C, CCL28, COXFA4L2, RSPRY1, MZT2A,
OTUD6B, CARD14, COQ5, ZNF75A, MRM1, SYTL5, MICU2, KRTAP19-4, ENSG00000269403, ENSG00000264324, HHAT, THOC1, ZDHHC15, PROK2, DPY19L1, MZF1, DLGAP3, APOA1, ZMYND19, FAM24B-CUZD1, CD34, VANGL2, KCNF1, ISL1, MAGEH1,
RASGRF1, KCND2, RGS20, ATP5PD, ENSG00000258465, ENSG00000287908, NDUFA11, TUT7, NOTCH2NLC, TANGO2, LIN7A, GALNT13, PBLD, C3orf62, ESR1, CLIC2, IQSEC3, MOG, JHY, HTR6, CR1, SLC66A1, CHST4, TOMT, CCNB3,
LRRC51, DPY19L3, TAFA1, RBM20, ST8SIA5, ENSG00000290180, DPP4, SMIM48, HOXB2, ENSG00000285635, PCDH12, ENSG00000267120, ULK2, METTL4, ACSS1, DUOX2, ENSG00000285547, GFOD2, NNAT, DNASE1, TAC3, ARMCX2, ZNF174, PCDHB5, SHC3,
SCARF1, ENSG00000286235, LRRC73, EED, ENSG00000266076, NFAM1, CEP20, STARD13, SEZ6L, ENSG00000268107, ENSG00000277971, PNMT, KIZ, B3GALT2, CDC16, NAIF1, MOGAT3, CLCN6, PLA1A, AMIGO1, CNTN3, PI16, PCDHB16, TYSND1, ALPG,
PIP5KL1, ITGB1BP2, ITGBL1, FRRS1L, TMT1A, POLR2J, DAAM2, CCDC177, ZNF540, SCRN3, ENSG00000284431, KLHL25, IGSF21, SHLD1, GAD1, GLB1L, MYO6, GABRA5, MKRN3, MAGEE1, NLGN4Y, CRB1, ZNF606, RIMBP3C, HSPB3,
CREB3L1, GNG3, WNT7A, ENSG00000261915, UFD1, PCDHA12, UGGT2, CNTN6, ENSG00000285837, RPS3A, TBC1D19, LRRTM1, TMEM196, RSPO1, ENSG00000284989, GLRX2, SOX18, VPS4B, C5AR2, BOC, RDH14, ARX, ST3GAL6, TUBB2A, AADAT,
CORO2A, SRP19, ANKRD61, CSAD, HBA2, ZBTB11, CHGA, FOXA2, RAB39B, SCAND1, SOD2, SDHAF1, SPOCK3, POLGARF, CEP135, TIGD2, GIPC3, HNMT, GPC5, GBP4, LOC122539214, LPAR3, CST4, CARTPT, ENSG00000261732,
BORCS8-MEF2B, RGS18, HTD2, SPAG7, KAZALD1, MS4A6A, ENSG00000285779, FPR3, CCDC120, HLCS, NEIL1, NYAP2, TTR, GSAP, METTL5, PBX2, LRRK2, GGN, AMER3, AGRP, ST6GALNAC3, CTNNBIP1, CFAP20, RND2, ITPKA,
PRUNE2, CEP162, GPX1, ENSG00000288698, KLHL31, RALGPS1, FBP1, HIF3A, COL21A1, MTFR1, ZNF511-PRAP1, TUBA3C, CES1, SV2B, TAB3, MZT2B, CNTNAP5, ABCF2-H2BK1, PHYHIPL, EXOC6, WDR86, KIFAP3, KLHL38, NRN1, GAP43,
SHC4, IL12RB2, ENSG00000281938, PLG, QNG1, ENSG00000259529, DDRGK1, CLEC4E, C6orf52, AKAIN1, CINP, RBM28, DUSP18, NKRF, PRKAG2, FBXO22, ENSG00000144785, ETFA, PCDHA8, TNFSF12-TNFSF13, EEF1AKMT3, GRM7, TMEM256-PLSCR3, CEP43, DNAJA4,
ZC3H7A, HEPH, SALL3, LYRM9, TMEM51, ENSG00000256206, HENMT1, RFX4, TTC14, TM6SF1, LRRC37A3, RASGRF2, ZNF569, ATP2B3, NRG2, TMEM121B, SH3RF3, FGB, LZTS3, SLA, ZFP28, CPOX, SULT1B1, KCNK12, FBLN5,
SLC1A3, NRCAM, GPN3, CFAP46, SLC7A14, BLOC1S5, GOLM2, COIL, BICRAL, FZD2, ITM2A, DEPTOR, C1QC, ANKZF1, SGCZ, RND3, AMOT, ERICH1, CAVIN2, TIE1, KIF6, UBE2L5, ADRA1D, ZNF146, HS3ST4,
ENSG00000284341, CELF2, SLC9A7, LRRC4B, ECSCR, SCARF2, SCUBE3, ACHE, MYEF2, LOC128092249, LIPT2, UTP14A, NCAN, ENSG00000285943, PI15, BMP8A, CILP2, ASRGL1, LAMA4, ODAD1, CYP26C1, SUCLG2, SLC35D2, NDN, KIRREL3,
NKIRAS1, CCDC91, DMRT3, ENSG00000262526, ZNF547, VSIG4, P4HTM, ATP2A1, EPB41L5, CCZ1, ENSG00000267740, PDCD6-AHRR, ZBTB42, DHRSX, CACNG3, LOC128071547, TRIM66, HS6ST3, KCTD6, DNAJB5, HBG2, PIK3IP1, RGS4, ERMN, WAS,
CAPN8, TMEM53, RBM27-POU4F3, ADAMTS19, CMC1, PRKCG, DIS3L, TMEM98, SARNP, SPTSSB, VWC2L, ODF2L, MASP1, UNC80, ENSG00000288684, SPDEF, SFT2D3, DRP2, SURF6, EYA4, FPR1, TIMM17B, PCDH11X, DCAF13, SNX4,
PERM1, ELOVL4, NOTCH2NLB, DOP1B, SUPT3H, HAUS6, DMRTA2, SKOR2, COLGALT2, CPLX2, NGF, ANAPC4, ADCYAP1, CPN2, TOMM70, CD2AP, ONECUT1, ALG8, SERPING1, BHMT, IGFBP7, CRIP1, ALPL, MYOM1, PLXNA4,
PLXDC2, RILPL2, CACNA1B, C3AR1, ADAMTS17, COL26A1, MARCHF5, SDHAF2, CXCL5, NGEF, KRABD3, COP1, BCL6B, XPNPEP1, GPR61, MFNG, ARHGAP18, WSCD1, HMGB3, PPFIA2, OVCA2, AKAP6, SRD5A1, PCDHGA6, CTNNA3,
LACTB2, DDO, ERI3, ENSG00000282218, ENSG00000286143, FOXQ1, PTGER4, STAC3, DELE1, COL11A1, LSM8, GLMN, PARD6A, HP, ENSG00000262302, CEP76, CKMT2, ENSG00000248235, SLC44A4, FASTKD1, ANKRD1, CIART, DCK, ENSG00000284952, TNFRSF14,
KL, TMEM269, CLIC3, SCN3B, TBCB, GAL3ST3, PTPRB, MPPE1, ENSG00000267022, ACTR3B, MAP3K13, TEN1, GIMAP4, PDCD2L, NBPF1, CCER2, TNFSF15, PUDP, RFX6, ENSG00000289700, TAS2R19, BPHL, FOXRED1, SLC35C1, CYB5R5,
CDK5RAP1, ST6GALNAC6, POSTN, H2AC15, PYGM, ENSG00000285404, PRSS48, TFF3, TSPAN3, TSSK2, IGSF10, ALG6, CLCN4, ENSG00000289747, YJU2, OR14I1, ARFRP1, TRNAU1AP, ENSG00000243696, MPST, AURKC, KIF2A, TMPRSS9, ELN, MRPL12,
NOTCH2NLR, AFG2B, KIF5C, ALS2CL, GPR155, CREG2, DHRS4L2, COL25A1, MLXIPL, FKBPL, SENP7, NTRK2, BCAP31, ENSG00000285901, NBPF20, THAP1, SLITRK6, EDN2, TGIF2-RAB5IF, ZNF674, ENSG00000267748, BIVM, LBX1, ENSG00000288841, CDH23,
PCDHA13, MEDAG, TBCE, PRX, ERCC8, ACTL6A, THRAP3, KCTD9, ENOX2, PSEN2, UQCC1, CAPN6, POP5, SDK1, POC1B, KCNV1, GRM2, PRELP, ENSG00000141979, IL1R1, CACNB4, CNKSR1, ERBB4, EPOR, TMIGD2,
HCN1, MGAT4C, RER1, SLC25A41, SAYSD1, ENSG00000269693, KRTAP16-1, SPACA9, PAPLN, KANK4, SERPINB8, CLK2, AFAP1L1, PGGHG, TRPC5, SSBP1, CDKL3, FBXO36, ENSG00000257341, BLMH, SMIM26, GJA5, MTFMT, ZNF223, AOAH,
C1QA, ENSG00000263620, PTCHD4, CP, CCL7, TRIM69, CABP7, TBK1, SLC38A4, PLGRKT, RBM24, OSBPL1A, FREM3, SP140, NDRG2, SLC31A2, ZNF443, UPF2, FMO2, RNASE10, RALB, S100A1, ITGA8, PYROXD2, CCN4,
RIC8B, TTLL5, RNF180, TRIM39, LILRB1, ADAMTS12, MPG, MKRN1, TAFA5, ZNF799, PLAAT3, ZNF486, NECAB3, CSGALNACT1, CNTNAP4, ELFN1, SIX1, FGG, LHFPL5, MNMIP1, CDK5R2, CELF3, OTULINL, ANP32E, F2RL3,
ST7L, ERICH3, STX16-NPEPL1, TK2, DYNLT5, CHRM4, SEPTIN8, STARD10, KBTBD12, RINT1, CPEB1, CD53, LRRFIP2, ATP5PO, MMD2, AP3S1, CHRNA2, TENM2, PSPH, RFTN2, TMEM208, OXTR, CCDC137, CRACDL, BDH1,
AIG1, LRRN2, FOLR2, PON1, ENSG00000100101, GXYLT2, CCS, OLFM4, CUZD1, MT1M, DCLK2, VNN2, FBXL5, KIAA1958, CPNE2, GPR173, RTN2, GFRA2, NIPA1, NUDT16L1, HDGFL3, SUSD5, MT-ATP8, DCUN1D1, UBE3D,
VTN, TPK1, HLA-DPB1, ARPC1B, GPKOW, ENSG00000284969, RIPK1, RALYL, HTR7, CACNA1E, ABCA1, ENSG00000279983, ACE2, ENSG00000272896, CELA3A, RAPSN, RNF150, MICOS10-NBL1, RWDD2A, DNAH3, DBX2, ADAP1, ECE2, TUSC1, ENSG00000286098,
CCDC184, DERPC, ATP1B2, DIABLO, NUDT10, ENSG00000267168, ELP2, CLCA4, PNPLA4, GTF2F2, PPP4R1, CCDC146, VSTM2B, SULT2A1, EFR3B, POLR2I, CCDC191, COL22A1, KBTBD11-OT1, XRCC2, EPHA7, PPIH, KLHL27, ENPP1, KIF19,
GOLGA8H, TRIM46, TMEM87B, GTF2H2C, HOXD9, GRIA3, LENG1, CNTLN, MRPL14, ENSG00000268797, ENSG00000264813, ACKR1, NPHP4, TCN2, CEP15, MCF2L2, MEGF10, PEX3, ATP13A1, ENSG00000285064, ENSG00000288683, WFDC2, PLPP4, RPH3AL, SDC2,
EIF4E, CHMP4A, SLC52A1, SIRT4, RNASE1, KRT6C, KCNA6, SHROOM4, NACAD, ENSG00000289695, ABCA5, TRDMT1, DPF1, TRMT6, HLF, CTRB1, OPRL1, LYN, RCBTB2, FAM219B, ECI2, TENM1, TDG, CRP, LTV1,
ZNF32, ATP1A2, CNPY2, ENSG00000258653, ENSG00000285708, THRB, RAB6B, ABCD4, KAT14, ZCWPW2, ENSG00000285827, ARPC4-TTLL3, AGXT, ZSCAN12, PSD2, GATB, CUEDC2, SPTA1, ZNF141, CIAO3, RNF144B, OR8G1, WWP1, ECI1, FKBP7,
B3GAT1, CACNG8, MPPED2, RBM14-RBM4, RAP1A, CYP2R1, RPS15, CD38, ACKR3, DCUN1D2, GOLGA4, TMEM132C, ETNPPL, INVS, KIF16B, DNAJC28, B3GNT9, TNFRSF11B, CNTN5, SETBP1, PEX10, HOGA1, SUGP1, CD163L1, SMOC2,
ENSG00000269237, SDCBP2, DDX28, ENSG00000284057, GJC2, CETN3, MMRN1, TECRL, SMPD3, NBDY, SYF2, UTP18, TMSB15A, TREM2, RFX8, EFCAB7, TAS2R3, CNR1, FAM50B, REG1A, ST8SIA6, PABPC1L2B, IRAK3, SLC39A12, EEF1E1-BLOC1S5,
CDIN1, GJA1, C1QL2, MCHR1, ENG, KLF15, ANKRD39, DSG1, ECRG4, SLC22A9, PLCXD3, COL4A4, NDUFC2-KCTD14, RUVBL2, PPEF1, SLC24A3, CWF19L2, SGSM1, TXNDC12, BEX1, ENSG00000249773, NATD1, KNDC1, SLC1A2, SCG2,
FPGT-TNNI3K, ZNF862, STOX1, ALPP, SOX3, ADAM21, SYT2, CLEC14A, PLA2G3, ENSG00000283515, PPP1R8, CIROP, NDRG4, CELF5, HERC3, CD14, GTPBP6, CRYM, MAFB, NCF4, ENSG00000257411, B3GALT9, CRADD, HSPE1-MOB4, DCLK3,
OBI1, PIWIL4, KCNJ9, CFAP206, PXMP2, COL3A1, CD2, GPN1, ENPP2, HCN2, CCDC169-SOHLH2, SCUBE1

Targets supported by HITS-CLIP, Immunofluorescence, Microarrays, PAR-CLIP, Western Blot, qCLASH, qPCR (1):
- VIM (vimentin)

Targets supported by HITS-CLIP, Immunofluorescence, PAR-CLIP, Western Blot (1):
- ACTA2 (actin alpha 2, smooth muscle)

Targets supported by HITS-CLIP, Luciferase Reporter Assay (1):
CSF1R

Targets supported by HITS-CLIP, Luciferase Reporter Assay, Microarrays, PAR-CLIP, RNA-Seq, pSILAC (1):
- LDHA (lactate dehydrogenase A)

Targets supported by HITS-CLIP, Luciferase Reporter Assay, Microarrays, PAR-CLIP, Western Blot, qPCR (1):
VEGFA

Targets supported by HITS-CLIP, Luciferase Reporter Assay, Microarrays, qPCR (1):
CDKN2C

Targets supported by HITS-CLIP, Luciferase Reporter Assay, Other, PAR-CLIP, Western Blot, qPCR (1):
- BCL2 (BCL2 apoptosis regulator)

Targets supported by HITS-CLIP, Luciferase Reporter Assay, PAR-CLIP (1):
CTNNB1

Targets supported by HITS-CLIP, Luciferase Reporter Assay, PAR-CLIP, RNA-Seq (1):
GALNT7

Targets supported by HITS-CLIP, Luciferase Reporter Assay, PAR-CLIP, RNA-Seq, Western Blot (1):
CD44

Targets supported by HITS-CLIP, Luciferase Reporter Assay, PAR-CLIP, RNA-Seq, Western Blot, qPCR (1):
- JAG1 (jagged canonical Notch ligand 1)

Targets supported by HITS-CLIP, Luciferase Reporter Assay, PAR-CLIP, Western Blot (1):
- PDGFRA (platelet derived growth factor receptor alpha)

Targets supported by HITS-CLIP, Luciferase Reporter Assay, PAR-CLIP, pSILAC (1):
- ACSL1 (acyl-CoA synthetase long chain family member 1)

Targets supported by HITS-CLIP, Luciferase Reporter Assay, Western Blot (1):
- PDGFRB (platelet derived growth factor receptor beta)

Targets supported by HITS-CLIP, Microarrays (225):
AASDH, ABCG2, ADM, AFAP1, ANK3, ANKRA2, ANKRD22, ANKRD50, AP1M2, ARHGEF6, ARL1, ARL3, ASL, ATOH8, ATP8A1, AUH, BCKDHA, BLNK, BLOC1S4, BOD1, BRCA1, BRIP1, BUD31, C11orf65, C17orf58,
C19orf33, C3orf80, CADM2, CAMLG, CCDC88A, CD24, CDH10, CDKAL1, CENPK, CENPU, CEP152, CEP57L1, CFAP263, CHMP4C, CHURC1-FNTB, CLDN3, CLHC1, CNTN1, COQ2, CPAP, CPB1, CPE, CSTA, CYCS, DDX19B
